GO term: positive regulation of triglyceride biosynthetic process
Species: Mus musculus
Database: Gene Ontology annotations
Description: Any process that increases the rate, frequency, or extent of triglyceride biosynthesis. Triglyceride biosynthesis is the collection of chemical reactions and pathways resulting in the formation of triglyceride, any triester of glycerol.
Identifier: GO:0010867
Synonyms: positive regulation of triacylglycerol biosynthetic process
Parent terms: is a regulation of triglyceride biosynthetic process; is a positive regulation of lipid biosynthetic process; is a positive regulation of triglyceride metabolic process
Regulates: positively regulates triglyceride biosynthetic process
Aspect: biological process
Evidence codes: IDA direct assay; IEA electronic annotation; IMP mutant phenotype; ISO sequence orthology; ISS sequence or structural similarity

Genes annotated directly (14):
- Cnep1r1 (CTD nuclear envelope phosphatase 1 regulatory subunit 1): involved in, ISS; IEA; ISO
- Ctdnep1 (CTD nuclear envelope phosphatase 1): involved in, ISS; IEA; ISO
- Dgat2 (diacylglycerol O-acyltransferase 2): involved in, ISO; IEA
- Gpld1 (glycosylphosphatidylinositol specific phospholipase D1): involved in, IDA PMID:16219662
- Kat5 (K(lysine) acetyltransferase 5): involved in, ISS; IEA; ISO
- Ldlr (low density lipoprotein receptor): involved in, IMP PMID:18175806
- Mfsd2a (MFSD2 lysolipid transporter A, lysophospholipid): acts upstream of or within, IMP (part of cellular response to starvation; occurs in liver) PMID:23209793
- Nr1h2 (nuclear receptor subfamily 1, group H, member 2): acts upstream of, ISO
- Nr1h3 (nuclear receptor subfamily 1, group H, member 3): involved in, IEA; ISO
- Plin5 (perilipin 5): involved in, IDA PMID:17130488; IDA PMID:21885430; IMP PMID:22532565
- Scarb1 (scavenger receptor class B, member 1): involved in, IMP PMID:18175806
- Slc27a1 (solute carrier family 27 (fatty acid transporter), member 1): involved in, IDA PMID:12235169
- Srebf1 (sterol regulatory element binding transcription factor 1): acts upstream of or within, IMP PMID:16046411 | involved in, IDA PMID:19244231
- Tcf7l2 (transcription factor 7 like 2, T cell specific, HMG box): acts upstream of or within, IMP PMID:23260145

Genes annotated directly: involved in, ISO (5):
Acsl5, Apoc3, Dgat1, Gpam, Rgn
